Organism: Homo sapiens
Source: Harmonizome dataset HMDB Metabolites of Enzymes
Set type: metabolite
Association: protein-metabolite associations by manual literature curation
Measurement: association by literature curation

Genes (34):
APOA1 APOA4 APOA5 APOB APOC3 APOE CD36 CEL CES1 CETP CPT1A CPT1B CPT2 DGAT1 DGAT2 LIPA LIPC LIPE LIPF LIPG LPL MGLL MOGAT1 MOGAT2 MOGAT3
MTTP P4HB PLB1 PNLIP PNLIPRP1 PNLIPRP2 PNPLA3 PNPLA4 SLC27A1

Set: TG(18:3(6Z,9Z,12Z)/22:0/18:3(9Z,12Z,15Z))
Link: http://www.hmdb.ca/metabolites/HMDB52922
